Organism: Homo sapiens
Source: miEAA, NPInter mature

microRNAs (8):
- hsa-miR-9-5p
- hsa-miR-532-3p
- hsa-miR-214-5p
- hsa-miR-3118
- hsa-miR-339-5p
- hsa-miR-486-3p
- hsa-miR-134-5p
- hsa-miR-874-3p

microRNA set: NONHSAG012317
